Organism: Rattus norvegicus
Source: Gene Ontology annotations
Aspect: biological process
Evidence codes: IEA electronic annotation; ISO sequence orthology; ISS sequence or structural similarity

Genes annotated directly (4):
- Apbb2 (amyloid beta precursor protein binding family B member 2): involved in, ISO
- Tpcn2 (two pore segment channel 2): involved in, IEA; ISO
- Apbb1 (amyloid beta precursor protein binding family B member 1): involved in, ISS; ISO
- Mylk (myosin light chain kinase): involved in, ISO

Genes annotated directly: involved in, IEA (5):
- Rock2 (Rho-associated coiled-coil containing protein kinase 2)
- Htr7 (5-hydroxytryptamine receptor 7)
- Htr2b (5-hydroxytryptamine receptor 2B)
- Htr1d (5-hydroxytryptamine receptor 1D)
- Bdkrb2 (bradykinin receptor B2)

Genes annotated directly: acts upstream of or within, ISO (7):
- Cacna1c (calcium voltage-gated channel subunit alpha1 C)
- Chrm3 (cholinergic receptor, muscarinic 3)
- Chrnb2 (cholinergic receptor nicotinic beta 2 subunit)
- Chrnb4 (cholinergic receptor nicotinic beta 4 subunit)
- Fkbp1b (FKBP prolyl isomerase 1B)
- Myh11 (myosin heavy chain 11)
- Pde4d (phosphodiesterase 4D)

Shown not to apply (1):
- Pde4b (phosphodiesterase 4B): acts upstream of or within, ISO

Further genes annotated to more specific terms (44):
Acta2, Agt, Atp2b4, Bbs2, Cacna1g, Cd38, Comp, Dlg1, Drd1, Drd2, Edn1, Edn2, Edn3, Ednra, Ednrb, Fam3a, Gdnf, Grip2, Htr2a, Kcnma1, LOC100360522, Mkks, Myl9, Neurog1, Npy1r,
P2rx2, P2rx3, Pla2g6, Ptger3, Rap1gds1, Rplp1, Scn11a, Scnn1b, Slc8a1, Smpd3, Sstr2, Sulf1, Sulf2, Tacr1, Tacr2, Tifab, Trpa1, Trpv1, Tshz3

GO term: smooth muscle contraction
A process in which force is generated within smooth muscle tissue, resulting in a change in muscle geometry. Force generation involves a chemo-mechanical energy conversion step that is carried out by the actin/myosin complex activity, which generates force through ATP hydrolysis. Smooth muscle differs from striated muscle in the much higher actin/myosin ratio, the absence of conspicuous sarcomeres and the ability to contract to a much smaller fraction of its resting length.
Identifier: GO:0006939
Synonyms: visceral muscle contraction
Parent terms: is a muscle contraction
Child terms with annotated genes: tonic smooth muscle contraction (14); phasic smooth muscle contraction (24); vascular associated smooth muscle contraction (20); gastro-intestinal system smooth muscle contraction (7); urinary tract smooth muscle contraction (14); uterine smooth muscle contraction (1); small intestine smooth muscle contraction (1)
